Organism: Mus musculus
Source: RegNetwork

Targets (2):
- Pax1 (paired box 1)
- Pax3 (paired box 3)

Regulator: Meox1 (mesenchyme homeobox 1)
